# 2-oxoglutarate metabolic process

Organism: Sus scrofa
Source: Gene Ontology annotations
Aspect: biological process
Evidence codes: IBA biological aspect of ancestor; IDA direct assay; IEA electronic annotation; ISS sequence or structural similarity

The chemical reactions and pathways involving oxoglutarate, the dianion of 2-oxoglutaric acid. It is a key constituent of the TCA cycle and a key intermediate in amino-acid metabolism.

Genes annotated directly (3):
- DLD (dihydrolipoamide dehydrogenase): involved in, IBA
- DLST (dihydrolipoamide S-succinyltransferase): involved in, IDA PMID:10806400
- KGD4 (alpha-ketoglutarate dehydrogenase subunit 4): involved in, IEA; IBA

Genes annotated directly: involved in, IEA (5):
GPT2, L2HGDH, TAT, PHYH, OGDH

Genes annotated directly: involved in, ISS (4):
GOT2 IDH1 IDH2 GOT1

Identifier: GO:0006103
Synonyms: 2-ketoglutarate metabolic process; 2-ketoglutarate metabolism; 2-oxoglutarate metabolism; alpha-ketoglutarate metabolic process; alpha-ketoglutarate metabolism; alpha-oxoglutarate metabolic process
Parent terms: is a dicarboxylic acid metabolic process
Child terms with annotated genes: 2-oxoglutarate decarboxylation to succinyl-CoA (3)
